# FOS (Fos proto-oncogene, AP-1 transcription factor subunit)

Organism: Homo sapiens
Source: TransmiR v3, ChIP-seq

Level 1: binding at a predicted promoter (449):
hsa-let-7c, hsa-mir-1-1, hsa-mir-10392, hsa-mir-10393, hsa-mir-10394, hsa-mir-10395, hsa-mir-10396a, hsa-mir-10397, hsa-mir-10400, hsa-mir-10401, hsa-mir-10523, hsa-mir-10524, hsa-mir-10525, hsa-mir-10526, hsa-mir-11401, hsa-mir-1179, hsa-mir-1180, hsa-mir-1183, hsa-mir-1184-1, hsa-mir-1193, hsa-mir-1197, hsa-mir-1208, hsa-mir-12115, hsa-mir-12118, hsa-mir-12119,
hsa-mir-12122, hsa-mir-12124, hsa-mir-12126, hsa-mir-12130, hsa-mir-12133, hsa-mir-12136, hsa-mir-1227, hsa-mir-1228, hsa-mir-1229, hsa-mir-1231, hsa-mir-1233-2, hsa-mir-1234, hsa-mir-1237, hsa-mir-1244-2, hsa-mir-1247, hsa-mir-1250, hsa-mir-1258, hsa-mir-125b-1, hsa-mir-125b-2, hsa-mir-126, hsa-mir-1260b, hsa-mir-1269b, hsa-mir-1271, hsa-mir-1278, hsa-mir-1284,
hsa-mir-129-2, hsa-mir-1293, hsa-mir-1294, hsa-mir-1296, hsa-mir-1297, hsa-mir-1301, hsa-mir-1302-10, hsa-mir-1302-2, hsa-mir-1302-3, hsa-mir-1302-5, hsa-mir-1302-7, hsa-mir-1303, hsa-mir-133a-2, hsa-mir-137, hsa-mir-139, hsa-mir-141, hsa-mir-144, hsa-mir-149, hsa-mir-151a, hsa-mir-153-1, hsa-mir-153-2, hsa-mir-1538, hsa-mir-154, hsa-mir-15a, hsa-mir-16-1,
hsa-mir-181c, hsa-mir-181d, hsa-mir-1825, hsa-mir-190b, hsa-mir-1910, hsa-mir-1915, hsa-mir-193b, hsa-mir-197, hsa-mir-1972-1, hsa-mir-1972-2, hsa-mir-1976, hsa-mir-199a-2, hsa-mir-200c, hsa-mir-204, hsa-mir-211, hsa-mir-214, hsa-mir-218-2, hsa-mir-219a-1, hsa-mir-221, hsa-mir-222, hsa-mir-23a, hsa-mir-23b, hsa-mir-24-1, hsa-mir-24-2, hsa-mir-2682,
hsa-mir-27a, hsa-mir-27b, hsa-mir-28, hsa-mir-2861, hsa-mir-299, hsa-mir-29b-2, hsa-mir-29c, hsa-mir-3059, hsa-mir-3122, hsa-mir-3124, hsa-mir-3125, hsa-mir-3126, hsa-mir-3132, hsa-mir-3143, hsa-mir-3145, hsa-mir-3148, hsa-mir-3150b, hsa-mir-3155a, hsa-mir-3156-3, hsa-mir-3158-1, hsa-mir-3159, hsa-mir-3160-1, hsa-mir-3174, hsa-mir-3183, hsa-mir-3184,
hsa-mir-3186, hsa-mir-3188, hsa-mir-3190, hsa-mir-3191, hsa-mir-3194, hsa-mir-3196, hsa-mir-3197, hsa-mir-3198-2, hsa-mir-3200, hsa-mir-3202-1, hsa-mir-320b-2, hsa-mir-320c-2, hsa-mir-320e, hsa-mir-323a, hsa-mir-328, hsa-mir-329-1, hsa-mir-329-2, hsa-mir-330, hsa-mir-337, hsa-mir-338, hsa-mir-339, hsa-mir-33b, hsa-mir-342, hsa-mir-3605, hsa-mir-3609,
hsa-mir-3613, hsa-mir-3646, hsa-mir-3648-1, hsa-mir-3648-2, hsa-mir-3649, hsa-mir-3650, hsa-mir-3657, hsa-mir-365a, hsa-mir-3660, hsa-mir-3661, hsa-mir-3675, hsa-mir-3678, hsa-mir-3679, hsa-mir-3686, hsa-mir-3688-2, hsa-mir-369, hsa-mir-3690-1, hsa-mir-377, hsa-mir-378h, hsa-mir-378j, hsa-mir-379, hsa-mir-380, hsa-mir-3913-1, hsa-mir-3913-2, hsa-mir-3915,
hsa-mir-3919, hsa-mir-3921, hsa-mir-3922, hsa-mir-3926-2, hsa-mir-3927, hsa-mir-3934, hsa-mir-3938, hsa-mir-3960, hsa-mir-409, hsa-mir-410, hsa-mir-411, hsa-mir-412, hsa-mir-422a, hsa-mir-4252, hsa-mir-4260, hsa-mir-4276, hsa-mir-4279, hsa-mir-4280, hsa-mir-4282, hsa-mir-4284, hsa-mir-4287, hsa-mir-4289, hsa-mir-4290, hsa-mir-4298, hsa-mir-4301,
hsa-mir-4310, hsa-mir-4326, hsa-mir-4329, hsa-mir-4420, hsa-mir-4425, hsa-mir-4433a, hsa-mir-4439, hsa-mir-4442, hsa-mir-4470, hsa-mir-4477a, hsa-mir-4483, hsa-mir-4486, hsa-mir-4488, hsa-mir-4489, hsa-mir-4491, hsa-mir-4495, hsa-mir-4499, hsa-mir-4505, hsa-mir-4511, hsa-mir-4514, hsa-mir-4515, hsa-mir-4518, hsa-mir-451a, hsa-mir-451b, hsa-mir-4521,
hsa-mir-4522, hsa-mir-4530, hsa-mir-4632, hsa-mir-4635, hsa-mir-4638, hsa-mir-4640, hsa-mir-4645, hsa-mir-4650-1, hsa-mir-4656, hsa-mir-4665, hsa-mir-4667, hsa-mir-4669, hsa-mir-4672, hsa-mir-4676, hsa-mir-4688, hsa-mir-4697, hsa-mir-4699, hsa-mir-4703, hsa-mir-4710, hsa-mir-4726, hsa-mir-4728, hsa-mir-4732, hsa-mir-4733, hsa-mir-4734, hsa-mir-4737,
hsa-mir-4739, hsa-mir-4742, hsa-mir-4746, hsa-mir-4747, hsa-mir-4750, hsa-mir-4754, hsa-mir-4755, hsa-mir-4756, hsa-mir-4758, hsa-mir-4761, hsa-mir-4767, hsa-mir-4776-1, hsa-mir-4776-2, hsa-mir-4777, hsa-mir-4787, hsa-mir-4793, hsa-mir-483, hsa-mir-486-1, hsa-mir-489, hsa-mir-491, hsa-mir-493, hsa-mir-494, hsa-mir-495, hsa-mir-496, hsa-mir-5003,
hsa-mir-5004, hsa-mir-5010, hsa-mir-5087, hsa-mir-5093, hsa-mir-5186, hsa-mir-5188, hsa-mir-5191, hsa-mir-5194, hsa-mir-5197, hsa-mir-541, hsa-mir-543, hsa-mir-548aj-1, hsa-mir-548aq, hsa-mir-548at, hsa-mir-548av, hsa-mir-548aw, hsa-mir-548ax, hsa-mir-548b, hsa-mir-548c, hsa-mir-548e, hsa-mir-548f-5, hsa-mir-548g, hsa-mir-548h-5, hsa-mir-548i-2, hsa-mir-548s,
hsa-mir-548t, hsa-mir-548u, hsa-mir-548v, hsa-mir-548x-2, hsa-mir-548z, hsa-mir-549a, hsa-mir-551a, hsa-mir-557, hsa-mir-5583-1, hsa-mir-5590, hsa-mir-563, hsa-mir-564, hsa-mir-567, hsa-mir-568, hsa-mir-5684, hsa-mir-5688, hsa-mir-5689, hsa-mir-5692c-2, hsa-mir-5693, hsa-mir-5696, hsa-mir-5700, hsa-mir-5706, hsa-mir-576, hsa-mir-5787, hsa-mir-582,
hsa-mir-584, hsa-mir-585, hsa-mir-587, hsa-mir-595, hsa-mir-601, hsa-mir-603, hsa-mir-604, hsa-mir-606, hsa-mir-6072, hsa-mir-6073, hsa-mir-6076, hsa-mir-6077, hsa-mir-6080, hsa-mir-6081, hsa-mir-6085, hsa-mir-6090, hsa-mir-6124, hsa-mir-6132, hsa-mir-6134, hsa-mir-617, hsa-mir-618, hsa-mir-619, hsa-mir-625, hsa-mir-626, hsa-mir-649,
hsa-mir-6504, hsa-mir-6505, hsa-mir-6506, hsa-mir-651, hsa-mir-6529, hsa-mir-653, hsa-mir-656, hsa-mir-657, hsa-mir-661, hsa-mir-663a, hsa-mir-665, hsa-mir-670, hsa-mir-6715a, hsa-mir-6715b, hsa-mir-6716, hsa-mir-6717, hsa-mir-6719, hsa-mir-6721, hsa-mir-6724-1, hsa-mir-6724-3, hsa-mir-6730, hsa-mir-6731, hsa-mir-6737, hsa-mir-6738, hsa-mir-6745,
hsa-mir-6746, hsa-mir-6752, hsa-mir-6753, hsa-mir-6754, hsa-mir-6756, hsa-mir-6761, hsa-mir-6772, hsa-mir-6773, hsa-mir-6777, hsa-mir-6782, hsa-mir-6784, hsa-mir-6789, hsa-mir-6790, hsa-mir-6794, hsa-mir-6796, hsa-mir-6798, hsa-mir-6809, hsa-mir-6810, hsa-mir-6811, hsa-mir-6814, hsa-mir-6823, hsa-mir-6827, hsa-mir-6836, hsa-mir-6842, hsa-mir-6849,
hsa-mir-6855, hsa-mir-6856, hsa-mir-6859-2, hsa-mir-6872, hsa-mir-6874, hsa-mir-6876, hsa-mir-6883, hsa-mir-6885, hsa-mir-6886, hsa-mir-6893, hsa-mir-7-2, hsa-mir-7150, hsa-mir-7153, hsa-mir-7159, hsa-mir-7161, hsa-mir-758, hsa-mir-759, hsa-mir-762, hsa-mir-7844, hsa-mir-7845, hsa-mir-7846, hsa-mir-7847, hsa-mir-7849, hsa-mir-7850, hsa-mir-7854,
hsa-mir-7973-1, hsa-mir-7973-2, hsa-mir-7978, hsa-mir-8052, hsa-mir-8060, hsa-mir-8062, hsa-mir-8067, hsa-mir-8075, hsa-mir-8076, hsa-mir-8085, hsa-mir-874, hsa-mir-887, hsa-mir-9-1, hsa-mir-936, hsa-mir-938, hsa-mir-939, hsa-mir-944, hsa-mir-9898, hsa-mir-9902-1, hsa-mir-9902-2, hsa-mir-9903, hsa-mir-9983, hsa-mir-9986, hsa-mir-99a

Level 2: binding at a promoter supported by high-throughput data (379):
hsa-mir-6859-1, hsa-mir-611, hsa-mir-6840, hsa-mir-3680-1, hsa-mir-7111, hsa-mir-3611, hsa-mir-4687, hsa-mir-3142, hsa-mir-933, hsa-mir-1248, hsa-mir-3181, hsa-mir-6514, hsa-mir-614, hsa-mir-642a, hsa-mir-3940, hsa-mir-671, hsa-mir-877, hsa-mir-8086, hsa-mir-5009, hsa-mir-6866, hsa-mir-3655, hsa-mir-6812, hsa-mir-6733, hsa-mir-155, hsa-mir-6515,
hsa-mir-100, hsa-mir-26a-2, hsa-let-7g, hsa-mir-6837, hsa-mir-648, hsa-mir-637, hsa-mir-4779, hsa-mir-1243, hsa-mir-3917, hsa-mir-4440, hsa-mir-7705, hsa-mir-548bb, hsa-mir-4642, hsa-mir-3615, hsa-mir-1290, hsa-mir-558, hsa-mir-194-1, hsa-mir-3173, hsa-mir-623, hsa-mir-6516, hsa-mir-5091, hsa-mir-3662, hsa-mir-296, hsa-mir-140, hsa-mir-1288,
hsa-mir-6821, hsa-mir-3691, hsa-mir-454, hsa-mir-8082, hsa-mir-181b-1, hsa-mir-6869, hsa-mir-6892, hsa-mir-943, hsa-mir-4749, hsa-mir-5089, hsa-mir-609, hsa-mir-4730, hsa-mir-548l, hsa-mir-6500, hsa-mir-4435-2, hsa-mir-6742, hsa-mir-548k, hsa-mir-5187, hsa-mir-5000, hsa-mir-4496, hsa-mir-937, hsa-mir-591, hsa-mir-301a, hsa-mir-6759, hsa-mir-7-1,
hsa-mir-578, hsa-mir-4685, hsa-mir-6884, hsa-mir-7110, hsa-mir-4444-1, hsa-mir-6878, hsa-mir-6797, hsa-mir-5001, hsa-mir-6803, hsa-mir-6801, hsa-mir-4485, hsa-mir-185, hsa-mir-6766, hsa-mir-3064, hsa-mir-6732, hsa-mir-4423, hsa-mir-6817, hsa-mir-6739, hsa-mir-215, hsa-mir-135b, hsa-mir-218-1, hsa-mir-6775, hsa-mir-2117, hsa-mir-4461, hsa-mir-6778,
hsa-mir-6819, hsa-mir-4657, hsa-mir-6787, hsa-mir-4738, hsa-mir-4663, hsa-mir-6835, hsa-mir-1914, hsa-mir-6760, hsa-mir-4804, hsa-mir-6857, hsa-mir-6741, hsa-mir-5094, hsa-mir-554, hsa-mir-4773-1, hsa-mir-6891, hsa-mir-6800, hsa-mir-6851, hsa-mir-2278, hsa-mir-4695, hsa-mir-30c-1, hsa-mir-6508, hsa-mir-6749, hsa-mir-7106, hsa-mir-635, hsa-mir-6877,
hsa-mir-223, hsa-mir-3680-2, hsa-mir-647, hsa-mir-6791, hsa-mir-5702, hsa-mir-30d, hsa-mir-4293, hsa-mir-548ar, hsa-mir-1537, hsa-mir-130b, hsa-mir-659, hsa-mir-30b, hsa-mir-4441, hsa-mir-5692b, hsa-mir-632, hsa-mir-597, hsa-mir-638, hsa-mir-6793, hsa-mir-5585, hsa-mir-6510, hsa-mir-3614, hsa-mir-301b, hsa-mir-6848, hsa-mir-761, hsa-mir-550a-2,
hsa-mir-640, hsa-mir-5006, hsa-mir-1244-1, hsa-mir-4504, hsa-mir-6079, hsa-mir-600, hsa-mir-1913, hsa-let-7f-2, hsa-mir-7109, hsa-mir-4459, hsa-mir-6758, hsa-mir-641, hsa-mir-3652, hsa-mir-4765, hsa-mir-4634, hsa-mir-4666a, hsa-mir-107, hsa-mir-6806, hsa-mir-6847, hsa-mir-4655, hsa-mir-6133, hsa-mir-6779, hsa-mir-21, hsa-mir-6854, hsa-mir-3651,
hsa-mir-5695, hsa-mir-5047, hsa-mir-613, hsa-mir-98, hsa-mir-4482, hsa-mir-4434, hsa-mir-4651, hsa-mir-3138, hsa-mir-612, hsa-mir-1291, hsa-mir-4769, hsa-mir-1292, hsa-mir-33a, hsa-mir-3157, hsa-mir-4741, hsa-mir-571, hsa-mir-1304, hsa-mir-1909, hsa-mir-4467, hsa-mir-5090, hsa-mir-6824, hsa-mir-548d-1, hsa-mir-298, hsa-mir-7848, hsa-mir-6889,
hsa-mir-6844, hsa-mir-6125, hsa-mir-6502, hsa-mir-3677, hsa-mir-3607, hsa-mir-5690, hsa-mir-6771, hsa-mir-4677, hsa-mir-6833, hsa-mir-6807, hsa-mir-6832, hsa-mir-181a-1, hsa-mir-2467, hsa-mir-4295, hsa-mir-3618, hsa-mir-3916, hsa-mir-4727, hsa-mir-6868, hsa-mir-3176, hsa-mir-22, hsa-mir-3912, hsa-mir-3128, hsa-mir-4709, hsa-mir-1306, hsa-mir-4308,
hsa-mir-711, hsa-mir-940, hsa-let-7d, hsa-mir-4774, hsa-mir-3162, hsa-mir-4753, hsa-mir-6860, hsa-mir-2116, hsa-mir-3189, hsa-mir-6727, hsa-mir-146a, hsa-mir-30e, hsa-mir-425, hsa-mir-1226, hsa-mir-7976, hsa-mir-4517, hsa-mir-3137, hsa-mir-1302-4, hsa-mir-760, hsa-let-7f-1, hsa-mir-769, hsa-mir-4729, hsa-mir-4451, hsa-mir-6804, hsa-mir-3134,
hsa-mir-4304, hsa-mir-4745, hsa-mir-6748, hsa-mir-3150a, hsa-mir-4659a, hsa-mir-6890, hsa-mir-1276, hsa-mir-5587, hsa-mir-6816, hsa-mir-4795, hsa-mir-148b, hsa-mir-6825, hsa-mir-128-1, hsa-mir-3130-2, hsa-mir-1178, hsa-mir-548al, hsa-mir-4525, hsa-mir-4506, hsa-mir-6735, hsa-mir-4796, hsa-mir-4646, hsa-mir-3193, hsa-mir-630, hsa-mir-922, hsa-mir-320a,
hsa-mir-6783, hsa-mir-658, hsa-mir-3153, hsa-mir-101-2, hsa-mir-7113, hsa-mir-5088, hsa-mir-1539, hsa-mir-4775, hsa-mir-3163, hsa-mir-378e, hsa-mir-5697, hsa-mir-3667, hsa-mir-6728, hsa-mir-581, hsa-mir-2355, hsa-mir-6750, hsa-mir-4448, hsa-mir-628, hsa-mir-4315-2, hsa-mir-1281, hsa-mir-191, hsa-mir-8055, hsa-mir-559, hsa-mir-6786, hsa-mir-636,
hsa-mir-5582, hsa-let-7i, hsa-mir-93, hsa-mir-4307, hsa-let-7a-2, hsa-mir-4999, hsa-mir-4498, hsa-mir-6839, hsa-mir-8066, hsa-mir-3909, hsa-mir-4435-1, hsa-mir-589, hsa-mir-6859-3, hsa-mir-1254-1, hsa-mir-6781, hsa-mir-616, hsa-mir-4449, hsa-mir-6802, hsa-mir-586, hsa-mir-4721, hsa-mir-210, hsa-mir-6762, hsa-mir-6767, hsa-mir-324, hsa-mir-4799,
hsa-mir-4680, hsa-mir-4647, hsa-mir-6843, hsa-mir-4691, hsa-mir-4658, hsa-mir-639, hsa-mir-4800, hsa-mir-544b, hsa-mir-4690, hsa-mir-4644, hsa-mir-1200, hsa-mir-6729, hsa-mir-6831, hsa-mir-6879, hsa-mir-4751, hsa-mir-3945, hsa-mir-942, hsa-mir-4748, hsa-mir-4312, hsa-let-7a-1, hsa-mir-4479, hsa-mir-3115, hsa-mir-1343, hsa-mir-593, hsa-mir-555,
hsa-mir-4512, hsa-mir-7706, hsa-mir-1255a, hsa-mir-4421, hsa-mir-629, hsa-mir-4258, hsa-mir-550a-1, hsa-mir-6850, hsa-mir-423, hsa-mir-6751, hsa-mir-6805, hsa-mir-106b, hsa-mir-6838, hsa-mir-4639, hsa-mir-3121, hsa-mir-3654, hsa-mir-6875, hsa-mir-4523, hsa-mir-1273d, hsa-mir-25, hsa-mir-1908, hsa-mir-6785, hsa-mir-6512, hsa-mir-4458, hsa-mir-103a-2,
hsa-mir-4771-2, hsa-mir-6818, hsa-mir-6501, hsa-mir-6799
